Jaw progenitor cell, Embryo
Mus musculus, CellMarker 2.0

Papers: The single-cell transcriptional landscape of mammalian organogenesis. Nature 2019 (PMID 30787437)
Tissue: Embryo
Condition: normal

Marker genes (6):
- Col11a1 (collagen, type XI, alpha 1): experiment (PMID 30787437)
- Col2a1 (collagen, type II, alpha 1): experiment (PMID 30787437)
- Col9a1 (collagen, type IX, alpha 1): experiment (PMID 30787437)
- Foxp2 (forkhead box P2): experiment (PMID 30787437)
- Pax9 (paired box 9): experiment (PMID 30787437)
- Sox9 (SRY (sex determining region Y)-box 9): experiment (PMID 30787437)
